Transcription factor: AHDC1 (AT-hook DNA binding motif containing 1)
Species: Homo sapiens
Database: ChEA3 tissue library, lymphatic
Content: genes co-expressed with the factor in samples of this tissue

Co-expressed genes (300):
NCOR2 NCKAP5L TNRC18 MLXIP STRN4 PRRC2A IRS1 PLEC PKD1 ARHGEF40 IGFBP2 NOTCH3 SCAF1 PIP5K1C CIC EMILIN1 MLLT1 TBC1D10B GPC1 SLC38A10 SSC5D STAT2 RAI1 INTS1 LGALS3BP
FBN2 PLD3 PLXNB2 ZNF512B LRP10 DOT1L NRCAM PHC2 CTSB RP11-958N24.1 ECM1 FZD2 UCN2 ELOVL3 PCDHGC5 CLEC11A BIN1 WIZ NAB2 KIAA1755 HDAC7 ARSI UPF1 BMP1 AOX1
CCDC8 SRPX2 PCDH7 TBX2 MEIS3P2 SPPL3 PHRF1 TRNP1 PFN2 MRC2 MXD4 WNT5A USP11 VGF BTG4 RTEL1-TNFRSF6B AP2A2 PIK3R2 MT2A MYO15B ALX1 CHST2 COL1A2 UBN1 FOXP4
IGFN1 ADAR PKD1P6 DVL3 ABHD16B RAVER1 GSE1 SLC9A1 PKD1P1 CDKN2A TWIST1 PCDHGC3 IFI44L COL25A1 COL7A1 PARP10 NPTX2 DNM2 CLCN7 BAG6 H6PD SH3BP2 FOXL1 IGF2BP1 NISCH
IRX5 ITGB5 MINK1 COL5A2 TLN1 HELZ2 LTBP3 HIRA GCK PCDHGA12 KIF7 TMEM179 IL36R QPCT KHSRP PHLDA2 FOXE3 YAP1P1 ZYX CMPK2 FN1 SIN3B SETD1A MKNK2 CGB7
SNAP25 REXO1 CHPF ITGA5 INF2 COLGALT1 TGFBI MAP3K11 GRN AC234582.2 TIMP2 PCOLCE EP400 PCNX3 F3 PML COL6A2 GPSM1 LOXL2 SYDE1 LAMA5 RTN4RL1 ZNF703 SOX12 LRP1
COL1A1 NIBAN2 TEX15 S1PR3 FBRS MTSS2 MYO9B RP11-22C8.1 RP11-359E7.3 ZNF560 CHPF2 RERE OMP ARHGEF18 PTK7 SLC20A1 MEIS3 DAAM2 TIMP1 SLC16A8 EXTL2 OBSCN DLX1 CPA4 LLGL1
HS3ST3A1 DENND1A KMT2D AC009133.22 MMP14 NLGN2 MX2 MX1 CST3 ZNF598 PACS2 TNS2 KDM4B KANK2 ZXDC MBD6 BTBD2 AP3D1 SCRIB MIDN TMEM259 MAST2 HOXC8 MED25 CMKLR1
CBX6 KLC1 NDST1 CNOT12 WDR27 PDGFRB ZC3H4 ANKRD11 PDLIM7 PPP2R3B MEST MARVELD1 MFSD12 TSC2 COL6A1 EPN1 MAP3K6 CUL7 RGMB OGFR LEMD2 FIBCD1 TENT5D NXF3 PRRC2B
CPSF1 SMARCA4 IQSEC2 TNFRSF1A TRRAP KIRREL1 AP2A1 TFAP2A KMT2B SYMPK ENTREP3 IFIT1 SDC3 PHLDB1 IFI6 GGT5 RFX1 MEIS3P1 ARHGAP23 PLEKHA4 ROBO1 GGTLC4P MYH9 MIB2 SHC1
AC004870.5 PTGES NACC1 EVI5L CGB1 SKI FBRSL1 GPR39 SH3BP5L A4GNT RP5-1121H13.1 TAOK2 PLOD2 EHBP1L1 TRIM28 SEC16A RIPOR3 ZFAND3 SLC45A2 ABCC5 GAS2L1 GNB2 STRA6 INPPL1 EIF4G1
USP19 SBF1 SLC25A37 RP11-66N11.6 MEIS2 AGPAT1 CTD-3162L10.5 IQSEC1 GPR62 DLX2 DMWD NFE2L1 H1-0 ZC3H18 KLF13 ELFN1 SH3PXD2A BAP1 ADRA1B PABPC1L FHOD1 NPIPA1 NCLN EVA1B FAM53B
